Organism: Homo sapiens
Source: miEAA, miRPathDB GO Cellular component mature

microRNAs (1):
hsa-miR-26a-5p

microRNA set: gamma-tubulin complex
